Organism: Homo sapiens
Source: Rat Genome Database disease ontology annotations
Evidence codes: IAGP association of genotype and phenotype

Genes annotated directly (3):
- EMD (emerin): IAGP from ClinVar; IAGP from OMIM; IAGP from ClinVar PMID:10382909; 10 more
- LMNA (lamin A/C): IAGP from ClinVar; IAGP from ClinVar PMID:10080180; IAGP from ClinVar PMID:10939567; 4 more
- SUN1 (Sad1 and UNC84 domain containing 1): IAGP from ClinVar PMID:28492532

Disease: X-linked Emery-Dreifuss muscular dystrophy 1
An Emery-Dreifuss muscular dystrophy that has material basis in an X-linked recessive mutation of EMD on chromosome Xq28.
Identifier: DOID:0070246
Synonyms: EDMD1; EMD1; Emery-Dreifuss muscular dystrophy 1; tardive muscular dystrophy, Dreifuss-Emery type, with contractures; X-linked scapuloperoneal syndrome
Parent terms: is a X-linked recessive disease; is a Emery-Dreifuss muscular dystrophy; is a Contracture
